# Follicular Dendritic Cell (FDC), spleen

Organism: Homo sapiens
Source: Human Reference Atlas ASCT+B tables
Organ: spleen
References: https://doi.org/10.1111/imm.12469; https://doi.org/10.1007/s00418-011-0799-x; https://doi.org/10.1038/s41467-019-09728-3; PMID: 20126587

Gene markers (10):
- POSTN+
- MADCAM1+
- CR2+
- PTHLH+
- KLF6+
- FCGR2B+
- CXCL13+
- MFGE8+
- SOX9+
- FNBP1+

Protein markers (13):
Smooth Muscle Actin +/-, MAd-CAM-1-, CD141-, CXCL13+, CD271+, CD105-, CD90+/-, Mad-CAM-1-, Smooth Muscle Actin-, CD90-, CD23+, CD35+, CD21+

Located in: Primary Follicle; Germinal Center; Inner Mantle Zone; Superficial Mantle Zone; Superficial Zone
